Delayed sleep phase
Homo sapiens, DisGeNET, all sources

UMLS: C0854740
Class: Disease or Syndrome

Score below 0.1, mostly text-mined (6):
- CRY1 (cryptochrome circadian regulator 1)
- CLOCK (clock circadian regulator)
- CRY2 (cryptochrome circadian regulator 2)
- CSNK1D (casein kinase 1 delta)
- PER3 (period circadian regulator 3)
- PER2 (period circadian regulator 2)
